# DNDI1417156

Organism: Homo sapiens
Source: DGIdb

Targets (13):
- EHMT2 (euchromatic histone lysine methyltransferase 2): DTC
- APOBEC3F (apolipoprotein B mRNA editing enzyme catalytic subunit 3F): DTC
- KDM4A (lysine demethylase 4A): DTC
- BAZ2B (bromodomain adjacent to zinc finger domain 2B): DTC
- WRN (WRN RecQ like helicase): DTC
- RACGAP1 (Rac GTPase activating protein 1): DTC
- BLM (BLM RecQ like helicase): DTC
- GMNN (geminin DNA replication inhibitor): DTC
- SENP7 (SUMO specific peptidase 7): DTC
- SENP8 (SUMO peptidase family member, NEDD8 specific): DTC
- SENP6 (SUMO specific peptidase 6): DTC
- NSD2 (nuclear receptor binding SET domain protein 2): DTC
- CASP3 (caspase 3): DTC
